increased thickness of the optic nerve
Xenopus laevis, Xenbase phenotype annotations

An increase in the thickness of the optic nerve.

Identifier: XPO:0103912
Synonyms: thickened optic nerve

Genes whose perturbation gives this phenotype (2):
- atp6v0c.L (ATPase, H+ transporting, lysosomal 16kDa, V0 subunit c L homeolog): mRNA injection PMID:21761475
- atp6v0c.S (ATPase, H+ transporting, lysosomal 16kDa, V0 subunit c S homeolog): mRNA injection PMID:21761475
